# congenital hydrocephalus 2

Organism: Rattus norvegicus
Source: Rat Genome Database disease ontology annotations
Evidence codes: ISO sequence orthology

A congenital hydrocephalus that has material basis in homozygous mutation in the MPDZ gene on chromosome 9p23.

Genes annotated directly (2):
- Ano6 (anoctamin 6): ISO from ClinVar PMID:25741868
- Mpdz (multiple PDZ domain crumbs cell polarity complex component): ISO from OMIM; ISO from ClinVar PMID:16199547

Identifier: DOID:0070683
Synonyms: Congenital Hydrocephalus 2, with or without Brain or Eye Anomalies; HYC2; HYDROCEPHALUS, CONGENITAL, 2, WITH OR WITHOUT BRAIN OR EYE ANOMALIES; MPDZ-RELATED CONDITION; Nonsyndromic Hydrocephalus, Autosomal Recessive 2
Parent terms: is a autosomal recessive disease; is a congenital hydrocephalus
